Organism: Homo sapiens
Source: TFLink, small-scale evidence

Targets (1):
- RPL3 (ribosomal protein L3): inferred by curator [TRRUST]; PMID 29087512, 21705779

Transcription factor: KHSRP (KH-type splicing regulatory protein)
